GO term: acyl-CoA metabolic process
Species: Bos taurus
Database: Gene Ontology annotations
Description: The chemical reactions and pathways involving acyl-CoA, any derivative of coenzyme A in which the sulfhydryl group is in thiolester linkage with an acyl group.
Identifier: GO:0006637
Synonyms: acyl-CoA metabolism
Parent terms: is a nucleoside phosphate metabolic process; is a sulfur compound metabolic process; is a purine-containing compound metabolic process
Child terms with annotated genes: acetyl-CoA metabolic process (20); succinyl-CoA metabolic process (10); fatty-acyl-CoA metabolic process (21); L-methylmalonyl-CoA metabolic process (1); acyl-CoA biosynthetic process (20); malonyl-CoA metabolic process (3)
Aspect: biological process
Evidence codes: IBA biological aspect of ancestor; IEA electronic annotation

Genes annotated directly (1):
- ACOT8 (acyl-CoA thioesterase 8): involved in, IEA; IBA

Genes annotated directly: involved in, IEA (6):
- LOC512541 (acyl-CoA thioesterase 4-like)
- ACLY (ATP citrate lyase)
- OXSM (3-oxoacyl-ACP synthase, mitochondrial)
- MLYCD (malonyl-CoA decarboxylase)
- LOC530653
- ACOT2 (acyl-CoA thioesterase 2)

Genes annotated directly: involved in, IBA (4):
ACOT9, ACSM1, ACSM3, ACSM4

Further genes annotated to more specific terms (43):
A0AAA9T4D8, ACACA, ACAT1, ACOT12, ACSL3, ACSL4, ACSS1, BCKDHA, BCKDHB, DBT, DGAT1, DGAT2, DLAT, DLD, DLST, ELOVL3, ELOVL4, ELOVL5, ELOVL6, ELOVL7, FAR2, FITM2, GCDH, HMGCR, HMGCS1,
HMGCS2, HSD17B4, MCEE, MMUT, MVD, MVK, NME1, NUDT19, OGDH, PCCA, PDHA1, PDHA2, PDHB, PDHX, PMVK, PPCS, SUCLA2, SUCLG2
